Organism: Homo sapiens
Source: Harmonizome dataset GO Biological Process Annotations 2023
Set type: biological process
Association: gene-biological process associations from curated gene annotations
Measurement: association by literature curation

Genes (84):
- AHCTF1 (AT-hook containing transcription factor 1)
- AURKA (aurora kinase A)
- AURKB (aurora kinase B)
- AURKC (aurora kinase C)
- BBS4 (Bardet-Biedl syndrome 4)
- BCL2L1 (BCL2 like 1)
- BECN1 (beclin 1)
- BIRC6 (baculoviral IAP repeat containing 6)
- BLM (BLM RecQ like helicase)
- CALM1 (calmodulin 1)
- CALM2 (calmodulin 2)
- CALM3 (calmodulin 3)
- CCP110 (centriolar coiled-coil protein 110)
- CDK2AP2 (cyclin dependent kinase 2 associated protein 2)
- CETN2 (centrin 2)
- CIB1 (calcium and integrin binding 1)
- CSPP1 (centrosome and spindle pole associated protein 1)
- DLL1 (delta like canonical Notch ligand 1)
- DR1 (down-regulator of transcription 1)
- EFHC1 (EF-hand domain containing 1)
- ENTR1 (endosome associated trafficking regulator 1)
- ESRRB (estrogen related receptor beta)
- EVI2B (ecotropic viral integration site 2B)
- FGF1 (fibroblast growth factor 1)
- FGFR2 (fibroblast growth factor receptor 2)
- FLCN (folliculin)
- FSD1 (fibronectin type III and SPRY domain containing 1)
- GIT1 (GIT ArfGAP 1)
- GPR15LG (G protein-coupled receptor 15 ligand)
- HTR2B (5-hydroxytryptamine receptor 2B)
- INSC (INSC spindle orientation adaptor protein)
- KAT14 (lysine acetyltransferase 14)
- KAT2A (lysine acetyltransferase 2A)
- KAT2B (lysine acetyltransferase 2B)
- KDF1 (keratinocyte differentiation factor 1)
- KIF13A (kinesin family member 13A)
- KIF18B (kinesin family member 18B)
- KIF20A (kinesin family member 20A)
- KLHL13 (kelch like family member 13)
- KLHL21 (kelch like family member 21)
- KLHL9 (kelch like family member 9)
- MBIP (MAP3K12 binding inhibitory protein 1)
- MLLT3 (MLLT3 super elongation complex subunit)
- MYC (MYC proto-oncogene, bHLH transcription factor)
- MYO19 (myosin XIX)
- NCOA3 (nuclear receptor coactivator 3)
- NKX3-1 (NK3 homeobox 1)
- NLRP5 (NLR family pyrin domain containing 5)
- OOEP (oocyte expressed protein)
- PDXP (pyridoxal phosphatase)
- PIK3C3 (phosphatidylinositol 3-kinase catalytic subunit type 3)
- PIK3R4 (phosphoinositide-3-kinase regulatory subunit 4)
- PIN1 (peptidylprolyl cis/trans isomerase, NIMA-interacting 1)
- PLK1 (polo like kinase 1)
- PLK3 (polo like kinase 3)
- POU5F1 (POU class 5 homeobox 1)
- PRC1 (protein regulator of cytokinesis 1)
- PRDM15 (PR/SET domain 15)
- PRPF40A (pre-mRNA processing factor 40A)
- RAB11A (RAB11A, member RAS oncogene family)
- RAB11FIP3 (RAB11 family interacting protein 3)
- RAB11FIP4 (RAB11 family interacting protein 4)
- RACK1 (receptor for activated C kinase 1)
- RFPL1 (ret finger protein like 1)
- SETD2 (SET domain containing 2, histone lysine methyltransferase)
- SFN (stratifin)
- SFRP2 (secreted frizzled related protein 2)
- SGF29 (SAGA complex associated factor 29)
- SH3GLB1 (SH3 domain containing GRB2 like, endophilin B1)
- SHH (sonic hedgehog signaling molecule)
- SIRT2 (sirtuin 2)
- SMYD5 (SMYD family member 5)
- SUSD2 (sushi domain containing 2)
- TADA2A (transcriptional adaptor 2A)
- TADA3 (transcriptional adaptor 3)
- TAL1 (TAL bHLH transcription factor 1, erythroid differentiation factor)
- TLE6 (TLE family member 6, subcortical maternal complex member)
- TP63 (tumor protein p63)
- TXNIP (thioredoxin interacting protein)
- UVRAG (UV radiation resistance associated)
- WDR5 (WD repeat domain 5)
- YEATS2 (YEATS domain containing 2)
- ZFYVE26 (zinc finger FYVE-type containing 26)
- ZZZ3 (zinc finger ZZ-type containing 3)

Set: regulation of cell division
Any process that modulates the frequency, rate or extent of the physical partitioning and separation of a cell into daughter cells. (Gene Ontology, GO_0051302)
Link: http://amigo.geneontology.org/amigo/term/GO_0051302
